SCLT1 (Homo sapiens): relations recorded in curated interaction databases

SCLT1 interacts with ABLIM1 (IntAct/BioGRID) [PMID 26638075]; ACOT9 (IntAct/BioGRID) [PMID 26638075]; ACTR2 (IntAct/BioGRID) [PMID 26638075]; AIFM1 (IntAct/BioGRID) [PMID 26638075]; AKAP12 (IntAct/BioGRID) [PMID 26638075]; AMOT (IntAct/BioGRID) [PMID 19615732]; ANKRD30A (BioGRID) [PMID 33961781]; AP3M1 (IntAct/BioGRID) [PMID 26638075]; ARHGEF2 (IntAct/BioGRID) [PMID 26638075]; ARL10 (BioGRID) [PMID 35844135]; ARL2 (IntAct/BioGRID) [PMID 26638075]; ARL6IP5 (IntAct/BioGRID) [PMID 26638075]; ASS1 (IntAct/BioGRID) [PMID 26638075]; ATP1A2 (IntAct/BioGRID) [PMID 26638075]; ATXN10 (IntAct/BioGRID) [PMID 26638075]; BCAS3 (IntAct/BioGRID) [PMID 26638075]; BCAS4 (BioGRID) [PMID 26638075]; BFSP1 (BioGRID) [PMID 33961781]; BICD1 (BioGRID) [PMID 28718761]; BLOC1S1 (IntAct/BioGRID) [PMID 26638075]; BORCS6 (IntAct/BioGRID) [PMID 26186194, 28514442, 33961781]; BRK1 (IntAct/BioGRID) [PMID 26638075]; C19orf25 (IntAct/BioGRID) [PMID 26638075]; C1orf198 (IntAct/BioGRID) [PMID 26638075]; CALM1 (BioGRID) [PMID 15840729, 26638075].
SCLT1 interacts with CALM2 (IntAct/BioGRID) [PMID 15840729, 26638075]; CALM3 (BioGRID) [PMID 15840729, 26638075]; CCDC138 (IntAct/BioGRID) [PMID 26638075]; CCDC14 (IntAct/BioGRID) [PMID 26496610]; CCDC22 (IntAct/BioGRID) [PMID 26638075]; CCDC85C (IntAct/BioGRID) [PMID 26638075]; CDK16 (IntAct/BioGRID) [PMID 26638075]; CENPH (IntAct/BioGRID) [PMID 26638075]; CENPQ (BioGRID) [PMID 33961781]; CEP128 (IntAct/BioGRID) [PMID 26638075]; CEP131 (IntAct/BioGRID) [PMID 26638075]; CEP170 (IntAct/BioGRID) [PMID 26638075]; CEP43 (IntAct/BioGRID) [PMID 26496610, 26638075]; CEP63 (IntAct) [PMID 35709258]; CHTOP (IntAct/BioGRID) [PMID 26638075]; COMMD1 (IntAct/BioGRID) [PMID 26638075]; COMMD2 (IntAct/BioGRID) [PMID 26638075]; COMMD3 (IntAct/BioGRID) [PMID 26638075]; COMMD4 (IntAct/BioGRID) [PMID 26638075]; COMMD6 (IntAct/BioGRID) [PMID 26638075]; COMMD8 (IntAct/BioGRID) [PMID 26638075]; CPNE3 (IntAct/BioGRID) [PMID 26638075]; CTSB (IntAct/BioGRID) [PMID 26638075]; CYB5R3 (IntAct/BioGRID) [PMID 26638075]; DCTN2 (IntAct/BioGRID) [PMID 26638075].
SCLT1 interacts with DCTN3 (IntAct/BioGRID) [PMID 26638075]; DDX19B (IntAct/BioGRID) [PMID 26638075]; DNAJC7 (IntAct/BioGRID) [PMID 26638075]; DRG2 (IntAct/BioGRID) [PMID 26638075]; DYNC1H1 (IntAct/BioGRID) [PMID 26638075]; ECHDC1 (IntAct/BioGRID) [PMID 26638075]; EIF4ENIF1 (IntAct/BioGRID) [PMID 26638075]; ERC1 (IntAct/BioGRID) [PMID 26638075]; ERLIN2 (IntAct/BioGRID) [PMID 26638075]; EXOC3 (IntAct/BioGRID) [PMID 28514442, 33961781]; EXOC4 (IntAct/BioGRID) [PMID 26638075]; FBF1 (IntAct/BioGRID) [PMID 26638075]; FSD1 (IntAct/BioGRID) [PMID 26638075]; GALK1 (IntAct/BioGRID) [PMID 26638075]; GLOD4 (IntAct/BioGRID) [PMID 26638075]; GRPEL1 (IntAct/BioGRID) [PMID 26638075]; GTPBP1 (IntAct/BioGRID) [PMID 26638075]; HINT1 (IntAct/BioGRID) [PMID 26638075]; HLA-A (IntAct/BioGRID) [PMID 26638075]; HSBP1 (IntAct/BioGRID) [PMID 26638075]; HSPA4 (IntAct/BioGRID) [PMID 26638075]; HSPA4L (IntAct/BioGRID) [PMID 26638075]; HTT (IntAct) [PMID 32814053]; IFT20 (IntAct/BioGRID) [PMID 26638075]; IFT27 (IntAct/BioGRID) [PMID 26638075].
SCLT1 interacts with IFT57 (IntAct/BioGRID) [PMID 26638075]; IKBKG (IntAct/BioGRID) [PMID 20098747]; ING1 (BioGRID) [PMID 33961781]; KDM1A (IntAct/BioGRID) [PMID 26638075]; KIF23 (IntAct/BioGRID) [PMID 26638075]; KIF3A (IntAct/BioGRID) [PMID 26638075]; KIZ (IntAct/BioGRID) [PMID 26638075, 28514442, 33961781]; KRTCAP2 (IntAct/BioGRID) [PMID 26638075]; LASP1 (IntAct/BioGRID) [PMID 26638075]; LMCD1 (IntAct/BioGRID) [PMID 26638075]; LNX1 (BioGRID) [PMID 22087225]; LRRC45 (IntAct/BioGRID) [PMID 26638075]; LUZP1 (IntAct/BioGRID) [PMID 26638075]; LYPLAL1 (IntAct/BioGRID) [PMID 26638075]; LZIC (IntAct/BioGRID) [PMID 26638075]; MAPK1IP1L (IntAct/BioGRID) [PMID 26638075]; MAPK8IP2 (IntAct/BioGRID) [PMID 25814554]; MAPK9 (IntAct/BioGRID) [PMID 26638075]; MAPT (IntAct/BioGRID) [PMID 26638075]; MIS18A (IntAct/BioGRID) [PMID 26638075]; MLEC (IntAct/BioGRID) [PMID 26638075]; MTAP (IntAct/BioGRID) [PMID 26638075]; MYEF2 (IntAct/BioGRID) [PMID 26638075]; NARS1 (IntAct/BioGRID) [PMID 26638075]; NDC80 (BioGRID) [PMID 34079125].
SCLT1 interacts with NDUFA13 (IntAct/BioGRID) [PMID 26638075]; NEBL (IntAct/BioGRID) [PMID 26638075]; NECAP2 (IntAct/BioGRID) [PMID 26638075]; NEDD1 (IntAct/BioGRID) [PMID 26638075]; NFKB1 (IntAct) [PMID 25609649]; NHLRC2 (BioGRID) [PMID 31594818]; NIN (BioGRID) [PMID 28718761]; NINL (BioGRID) [PMID 28718761]; NIPSNAP2 (IntAct/BioGRID) [PMID 26638075]; NMT1 (IntAct/BioGRID) [PMID 26638075]; NSF (IntAct/BioGRID) [PMID 26638075]; NUP54 (IntAct/BioGRID) [PMID 26638075]; NUP58 (IntAct/BioGRID) [PMID 26638075]; OCRL (IntAct/BioGRID) [PMID 26638075]; PAK2 (IntAct/BioGRID) [PMID 26638075]; PALLD (IntAct/BioGRID) [PMID 26638075]; PCM1 (IntAct/BioGRID) [PMID 26638075, 34079125]; PEBP1 (IntAct/BioGRID) [PMID 26638075]; PFDN4 (IntAct/BioGRID) [PMID 26638075]; PHACTR4 (IntAct/BioGRID) [PMID 26638075]; PHF21A (IntAct/BioGRID) [PMID 26638075]; PHLDB3 (IntAct/BioGRID) [PMID 26638075]; PLEKHA1 (IntAct/BioGRID) [PMID 26638075]; PLS1 (IntAct/BioGRID) [PMID 26638075]; PREB (IntAct/BioGRID) [PMID 26638075].
SCLT1 interacts with PRKAA1 (IntAct/BioGRID) [PMID 26638075]; PRKAR2A (IntAct/BioGRID) [PMID 26638075]; PSME1 (IntAct/BioGRID) [PMID 26638075]; PYGL (IntAct/BioGRID) [PMID 26638075]; RAB11B (IntAct/BioGRID) [PMID 26638075]; RAB2A (IntAct/BioGRID) [PMID 26638075]; RCOR1 (IntAct/BioGRID) [PMID 26638075]; RET (BioGRID) [PMID 26638075, 34079125]; RINT1 (IntAct/BioGRID) [PMID 26638075]; RPS6KA1 (IntAct/BioGRID) [PMID 26638075]; RRM2 (IntAct/BioGRID) [PMID 26638075]; SCN10A (HPRD) [PMID 15797711]; SDCBP (IntAct/BioGRID) [PMID 26638075]; SEC24B (IntAct/BioGRID) [PMID 26638075]; SHC1 (IntAct/BioGRID) [PMID 26638075]; SIRT2 (IntAct/BioGRID) [PMID 26638075]; SLC51A (BioGRID) [PMID 26496610]; SNAPIN (IntAct/BioGRID) [PMID 26638075]; SNX4 (IntAct/BioGRID) [PMID 26638075]; SNX5 (IntAct/BioGRID) [PMID 26638075]; SRP9 (IntAct/BioGRID) [PMID 26638075]; SRSF2 (IntAct/BioGRID) [PMID 26638075]; SSBP1 (IntAct/BioGRID) [PMID 26638075]; SSR3 (IntAct/BioGRID) [PMID 26638075]; SSX2IP (IntAct/BioGRID) [PMID 26638075].
SCLT1 interacts with STAU1 (IntAct/BioGRID) [PMID 26638075]; SWAP70 (IntAct/BioGRID) [PMID 26638075]; SYCE3 (IntAct/BioGRID) [PMID 28514442, 33961781]; TBK1 (IntAct/BioGRID) [PMID 26638075]; TES (IntAct/BioGRID) [PMID 26638075]; TIMM23B (IntAct/BioGRID) [PMID 26638075]; TMEM132A (IntAct/BioGRID) [PMID 26496610]; TMSB10 (IntAct/BioGRID) [PMID 26638075]; TNRC6A (BioGRID) [PMID 29395067]; TNRC6B (IntAct/BioGRID) [PMID 26638075, 29395067]; TNRC6C (IntAct/BioGRID) [PMID 26638075]; TP53BP2 (IntAct/BioGRID) [PMID 26638075]; TPM1 (IntAct/BioGRID) [PMID 26186194, 28514442, 33961781]; TPP2 (IntAct/BioGRID) [PMID 26638075]; UNC45A (IntAct/BioGRID) [PMID 26638075]; UPF1 (IntAct/BioGRID) [PMID 26638075]; VPS50 (IntAct/BioGRID) [PMID 26638075]; VPS51 (IntAct/BioGRID) [PMID 26638075]; VWA8 (IntAct/BioGRID) [PMID 26638075]; WASHC2A (IntAct/BioGRID) [PMID 26638075]; WASHC3 (IntAct/BioGRID) [PMID 26638075]; YTHDF1 (IntAct/BioGRID) [PMID 26638075].